Organism: Aspergillus nidulans FGSC A4
Source: Gene Ontology annotations
Aspect: biological process
Evidence codes: IBA biological aspect of ancestor; IEA electronic annotation; IMP mutant phenotype

Genes annotated directly (5):
- ANIA_01545 (protein phosphatase 2A regulatory subunit CDC55): acts upstream of or within, IMP PMID:25280816
- ANIA_02459 (protein sepK): involved in, IBA
- ANIA_06288 (protein mobA): involved in, IEA
- ANIA_00655 (protein sepM): involved in, IBA
- ANIA_08751 (serine/threonine-protein kinase sidB): involved in, IEA

GO term: septation initiation signaling
The series of molecular signals, mediated by the small GTPase Ras, that results in the initiation of contraction of the contractile ring, at the beginning of cytokinesis and cell division by septum formation. The pathway coordinates chromosome segregation with mitotic exit and cytokinesis.
Identifier: GO:0031028
Synonyms: septation initiation network; septation initiation signalling; SIN
Parent terms: is a small GTPase-mediated signal transduction
